Organism: Homo sapiens
Source: miEAA, GO Annotations indirect mature

microRNAs (8):
hsa-let-7b-5p, hsa-miR-125b-1-3p, hsa-miR-135b-5p, hsa-miR-146a-5p, hsa-miR-148a-3p, hsa-miR-192-5p, hsa-miR-26b-5p, hsa-miR-320a-3p

microRNA set: hydroxyapatite binding (GO:0046848)
